Regulatory T(Treg) cell, Oral cavity, Oral Squamous Cell Carcinoma
Homo sapiens, CellMarker 2.0

Cell Ontology: CL:0000815
Papers: Single-Cell Profiling Reveals Heterogeneity of Primary and Lymph Node Metastatic Tumors and Immune Cell Populations and Discovers Important Prognostic Significance of CCDC51 in Oral Squamous Cell Carcinoma. Frontiers in immunology 2022 (PMID 35401551)
Tissue: Oral cavity
Condition: Oral Squamous Cell Carcinoma

Marker genes (3):
- CTLA4 (cytotoxic T-lymphocyte associated protein 4): experiment (PMID 35401551)
- FOXP3 (forkhead box P3): experiment (PMID 35401551)
- IL2RA (interleukin 2 receptor subunit alpha): experiment (PMID 35401551)
